Organism: Danio rerio
Source: Gene Ontology annotations
Aspect: cellular component
Evidence codes: IBA biological aspect of ancestor; IEA electronic annotation

Genes annotated directly (2):
- traf2a (Tnf receptor-associated factor 2a): part of, IEA
- traf2b (Tnf receptor-associated factor 2b): part of, IBA; IEA

GO term: IRE1-TRAF2-ASK1 complex
A protein complex of the endoplasmic reticulum membrane that consists of IRE1 (Inositol-requiring enzyme-1), TRAF2 (TNF receptor-associated factor 2) and ASK1 (Apoptosis signal-regulating kinase 1, a MAP3K).
Identifier: GO:1990604
Parent terms: is a membrane protein complex; is a endoplasmic reticulum protein-containing complex; part of endoplasmic reticulum membrane
